microRNA set: larynx morphogenesis (GO:0120223)
Species: Mus musculus
Database: miEAA, GO Annotations indirect mature

microRNAs (4):
mmu-miR-1264-3p, mmu-miR-687, mmu-miR-124-5p, mmu-miR-3963
